acireductone dioxygenase [iron(II)-requiring] activity
Bos taurus, Gene Ontology annotations

Catalysis of the reaction: 1,2-dihydroxy-5-(methylthio)pent-1-en-3-one + O2 = 4-methylthio-2-oxobutanoate + formate + H+.

Identifier: GO:0010309
Synonyms: 1,2-dihydroxy-3-keto-5-methylthiopentene dioxygenase activity; acireductone dioxygenase (Fe2+-requiring) activity
Parent terms: is a oxidoreductase activity, acting on single donors with incorporation of molecular oxygen, incorporation of two atoms of oxygen
Aspect: molecular function
Evidence codes: IBA biological aspect of ancestor; IEA electronic annotation

Genes annotated directly (1):
- ADI1 (acireductone dioxygenase 1): enables, IEA; IBA
